Organism: Homo sapiens
Source: Harmonizome dataset GO Biological Process Annotations 2025
Set type: biological process
Association: gene-biological process associations from curated gene annotations
Measurement: association by literature curation

Genes (20):
ACVRL1, BMP2, BMP4, ENG, FGF8, HAS2, HEY1, HEY2, HEYL, NOTCH1, OLFM1, PDCD4, RBPJ, SNAI1, SNAI2, SPRY1, TBX3, TGFB2, TGFBR1, TGFBR3

Gene set: cardiac epithelial to mesenchymal transition
A transition where a cardiac epithelial cell loses apical/basolateral polarity, severs intercellular adhesive junctions, degrades basement membrane components and becomes a migratory mesenchymal cell. (Gene Ontology, GO_0060317)
Link: http://amigo.geneontology.org/amigo/term/GO:0060317
